# neurodegenerative

Organism: Homo sapiens
Source: Harmonizome dataset Phosphosite Textmining Biological Term Annotations
Set type: biological term
Association: protein-biological term associations by occurrence of biological term in abstracts of publications describing phosphosite on protein
Measurement: association by text-mining

Genes (85):
- AR (androgen receptor)
- SH3GLB1 (SH3 domain containing GRB2 like, endophilin B1)
- ZFHX3 (zinc finger homeobox 3)
- CDK5R1 (cyclin dependent kinase 5 regulatory subunit 1)
- CAMK2B (calcium/calmodulin dependent protein kinase II beta)
- SNCA (synuclein alpha)
- CTNNB1 (catenin beta 1)
- PPP1R1A (protein phosphatase 1 regulatory inhibitor subunit 1A)
- CORO1A (coronin 1A)
- PDPK1 (3-phosphoinositide dependent protein kinase 1)
- BAD (BCL2 associated agonist of cell death)
- PRKCD (protein kinase C delta)
- GRIN2A (glutamate ionotropic receptor NMDA type subunit 2A)
- LRRK2 (leucine rich repeat kinase 2)
- TARDBP (TAR DNA binding protein)
- RPS6KB1 (ribosomal protein S6 kinase B1)
- MAP3K11 (mitogen-activated protein kinase kinase kinase 11)
- HTRA2 (HtrA serine peptidase 2)
- ATN1 (atrophin 1)
- ATXN1 (ataxin 1)
- FOXO3 (forkhead box O3)
- STMN1 (stathmin 1)
- MAPKAPK2 (MAPK activated protein kinase 2)
- SLC1A2 (solute carrier family 1 member 2)
- CASP6 (caspase 6)
- AKT1 (AKT serine/threonine kinase 1)
- MAPK1 (mitogen-activated protein kinase 1)
- MAPT (microtubule associated protein tau)
- PPP1R12A (protein phosphatase 1 regulatory subunit 12A)
- XRCC6 (X-ray repair cross complementing 6)
- ATXN3 (ataxin 3)
- MAPK3 (mitogen-activated protein kinase 3)
- CAMKK2 (calcium/calmodulin dependent protein kinase kinase 2)
- STK4 (serine/threonine kinase 4)
- APEX1 (apurinic/apyrimidinic endodeoxyribonuclease 1)
- PTK2 (protein tyrosine kinase 2)
- PAK1 (p21 (RAC1) activated kinase 1)
- MAP3K5 (mitogen-activated protein kinase kinase kinase 5)
- MDM2 (MDM2 proto-oncogene)
- PEA15 (proliferation and apoptosis adaptor protein 15)
- PRKCG (protein kinase C gamma)
- DUSP1 (dual specificity phosphatase 1)
- LMTK2 (lemur tail kinase 2)
- SNCAIP (synuclein alpha interacting protein)
- DLG4 (discs large MAGUK scaffold protein 4)
- NR3C1 (nuclear receptor subfamily 3 group C member 1)
- PTPN7 (protein tyrosine phosphatase non-receptor type 7)
- NEFL (neurofilament light chain)
- TH (tyrosine hydroxylase)
- BCL2 (BCL2 apoptosis regulator)
- MAPK8 (mitogen-activated protein kinase 8)
- DPYSL2 (dihydropyrimidinase like 2)
- NFE2L1 (NFE2 like bZIP transcription factor 1)
- PSEN2 (presenilin 2)
- SYN1 (synapsin I)
- CSNK1D (casein kinase 1 delta)
- ELK1 (ETS transcription factor ELK1)
- CREB1 (cAMP responsive element binding protein 1)
- PFN2 (profilin 2)
- PPP2CA (protein phosphatase 2 catalytic subunit alpha)
- PPP1R1B (protein phosphatase 1 regulatory inhibitor subunit 1B)
- JUN (Jun proto-oncogene, AP-1 transcription factor subunit)
- CAMK2A (calcium/calmodulin dependent protein kinase II alpha)
- PSMC5 (proteasome 26S subunit, ATPase 5)
- MAP2K4 (mitogen-activated protein kinase kinase 4)
- GRIA1 (glutamate ionotropic receptor AMPA type subunit 1)
- HSF1 (heat shock transcription factor 1)
- FZR1 (fizzy and cell division cycle 20 related 1)
- SYP (synaptophysin)
- HTT (huntingtin)
- NOS3 (nitric oxide synthase 3)
- EPM2A (EPM2A glucan phosphatase, laforin)
- SULT4A1 (sulfotransferase family 4A member 1)
- GSK3B (glycogen synthase kinase 3 beta)
- FOXO1 (forkhead box O1)
- GSK3A (glycogen synthase kinase 3 alpha)
- GFAP (glial fibrillary acidic protein)
- MTOR (mechanistic target of rapamycin kinase)
- TP53 (tumor protein p53)
- MAPK14 (mitogen-activated protein kinase 14)
- PFN1 (profilin 1)
- EIF2S1 (eukaryotic translation initiation factor 2 subunit alpha)
- HDAC6 (histone deacetylase 6)
- PPP1CA (protein phosphatase 1 catalytic subunit alpha)
- PXN (paxillin)
